GAD Gene-Disease Associations
Organism: Homo sapiens
Source: Harmonizome
Gene-disease associations curated from genetic association studies

## confusion; epilepsy, temporal lobe; sclerosis; seizures
disease cluster belonging to disease group unknown (Genetic Association Database)
Genes: APOE

## carcinoma, renal cell; inflammation; kidney neoplasms; neoplasm metastasis
disease cluster belonging to disease group cancer (Genetic Association Database)
Genes: CCL2, CCL5, CTLA4, IL10, IL1A, TNF

## congentical adrenal hyperplasia
disease cluster belonging to disease group developmental (Genetic Association Database)
Genes: CYP21A2

## lower levels of serum folate and hyperhomocysteinemia
disease cluster belonging to disease group other (Genetic Association Database)
Genes: FOLH1

## ascariasis; diabetes mellitus, type 1; graves disease; hepatitis c
disease cluster belonging to disease group unknown (Genetic Association Database)
Genes: PTPRC

## pulmonary fibrosis; scleroderma, systemic
disease cluster belonging to disease group cardiovascular (Genetic Association Database)
Genes: IRF5, STAT4

## akathisia, drug-induced;
Genes: BDNF, DRD3

## cleft palate; syndrome
disease cluster belonging to disease group developmental (Genetic Association Database)
Genes: FOXE1

## colonic neoplasms; papillomavirus infections
disease cluster belonging to disease group cancer (Genetic Association Database)
Genes: TP53

## carcinoma, hepatocellular; hepatitis b, chronic; hepatitis c, chronic; liver neoplasms
disease cluster belonging to disease group cancer (Genetic Association Database)
Genes: EPHX1, GSTM1, GSTT1, HSPA1B

## cell transformation, neoplastic; chronic ulcerative colitis; colitis, ulcerative
disease cluster belonging to disease group immune (Genetic Association Database)
Genes: GSTM1, GSTP1, GSTT1, XRCC1

## hypertrophy, left ventricular; left ventricular hypertrophy; mitral valve insufficiency; mitral valve prolapse; ventricular remodeling
disease cluster belonging to disease group cardiovascular (Genetic Association Database)
Genes: MMP1, MMP3

## amyloidosis, familial; familial mediterranean fever;
disease cluster belonging to disease group unknown (Genetic Association Database)
Genes: IL1B, IL1RN

## multiple oesophageal dysplasia
disease cluster belonging to disease group cancer (Genetic Association Database)
Genes: ALDH2

## carcinoma, hepatocellular; dna damage; liver neoplasms
disease cluster belonging to disease group cancer (Genetic Association Database)
Genes: XRCC1

## hereditary dementia.
disease cluster belonging to disease group other (Genetic Association Database)
Genes: AVP

## antihypertensive response to metoprolol.
disease cluster belonging to disease group other (Genetic Association Database)
Genes: ADRB1

## constipation; diarrhea; gastroenteritis; irritable bowel syndrome
disease cluster belonging to disease group unknown (Genetic Association Database)
Genes: IL10, TNF

## atherosclerosis; cerebrovascular disorders; myocardial ischemia
disease cluster belonging to disease group cardiovascular (Genetic Association Database)
Genes: APOE, CRP

## childhood acute lymphoblastic leukemia
disease cluster belonging to disease group cancer (Genetic Association Database)
Genes: ETV6

## adrenal hyperplasia, congenital; autoimmune diseases; opportunistic infections; recurrence
disease cluster belonging to disease group immune (Genetic Association Database)
Genes: C4A, C4B, CYP21A2

## genetic diseases, x-linked; lupus erythematosus, systemic; systemic lupus erythematosus
disease cluster belonging to disease group developmental (Genetic Association Database)
Genes: TLR7

## recurrent spontaneous miscarriages
disease cluster belonging to disease group reproduction (Genetic Association Database)
Genes: ACE, SERPINE1

## carcinoma, hepatocellular; liver cirrhosis; liver neoplasms
disease cluster belonging to disease group cancer (Genetic Association Database)
Genes: IL6, MMP7

## allergic bronchopulmonary aspergillosis abpa
disease cluster belonging to disease group immune (Genetic Association Database)
Genes: CFTR

## acquired immunodeficiency syndrome; tuberculosis, pulmonary
disease cluster belonging to disease group infection (Genetic Association Database)
Genes: HLA-A, HLA-B, HLA-DQB1, HLA-DRB1

## epilepsy, temporal lobe; seizures, febrile
disease cluster belonging to disease group neurological (Genetic Association Database)
Genes: C3, MMP9

## schizophrenia; schizoaffective disorder; weight gain
disease cluster belonging to disease group psych (Genetic Association Database)
Genes: SNAP25

## coronary artery disease; hyperlipidemias
disease cluster belonging to disease group cardiovascular (Genetic Association Database)
Genes: APOE, CETP, IL6

## cardiovascular diseases; carotid artery diseases;
disease cluster belonging to disease group cardiovascular (Genetic Association Database)
Genes: IL6, TF

